# WT1 (WT1 transcription factor)

Organism: Homo sapiens
Source: ChEA3 tissue library, innate immunity
Content: genes co-expressed with the factor in samples of this tissue

Co-expressed genes (299):
MAGEB2 SATB2 DUXAP8 INAVA HMGA1 GATA2 RP11-872D17.8 PRAME KCNQ4 ZMPSTE24 NTSR1 MFSD2A ALG1L13P NFYC PTPN7 SYNJ2 DUXAP9 MTND2P28 MPO NBPF4 SLC35F2 LANCL3 OTX1 XAGE1B ZFP69B
SLC39A14 AL589743.1 ISL2 RASGRF1 FOXJ3 PRR32 XAGE1A MS4A3 LHX2 KNOP1P1 AR KCNN2 SQLE C3orf80 MTCO1P28 CTD-2620I22.2 CYP19A1 SPRY2 CEBPE RLF SLC20A1 CTPS1 MT-ND1 TWIST1 DCAF12L1
PTX4 FGFRL1 MAK16 SF3B6 SPATA31F3 SZT2 CDH24 SMAP2 DOT1L RFX8 CITED4 IRGQ PINLYP DYNLT5 RP11-641D5.1 RP11-466H18.1 RP3-342P20.2 RPF2 RGS13 IGFBP3 PUM3 AL365181.1 PRG2 PHLDA1 KRR1
PCDHGA11 RP11-3J10.7 AGT RPS17 HMGA1P1 NOMO1 CAP1 TRIM13 RGS16 SHOX2 RPL23A SP9 RPS25 NKX2-4 STT3A EIF2S2 SEH1L SPATA9 SRP72 SAMD4B SF3B4 CSPG4P13 QTGAL RTL3 DLL4
ZNF697 SLC27A2 POLR3D ZNF684 ANKRD18DP LRIF1 SLC45A3 LOXHD1 NOL6 ISM1 MEIOB RP11-488L18.4 HIVEP3 NUCB2 ADAM17 SLC43A1 TRERF1 FOXL2 TRIM56 ZNF202 SPATA31F2P PEX5L RPL37 OLIG2 RPL32P3
LA16C-60H5.7 TMEM39A ERMAP MT-CO2 NKX6-1 MEF2D CCL21 ERCC1 NRG1 CARS1P2 ULBP2 TRIT1 MYC TRIB3 MTSS1 CTB-63M22.1 KCNK5 GLUD2 PRRC2A POLR1F MBD6 FAM86B3P TRIB1 UCN2 NBEAP3
TDO2 DMRT3 TMTC1 CKS1BP3 SPDYE5 ZBTB7A MPZ ADAMTS8 YBX1 SNAPC4 SAMD10 SRCAP CICP16 FAM216B DUSP7 YBX1P1 ELANE CDK6 BHLHE22 MAP3K7CL SCMH1 NBEAL1 NSUN2 PTP4A3 DAZAP1
SLC7A1 DUSP6 PPP1R2P4 TAF4B USP14 GTSF1 STAR DBF4B PDP2 AC073135.3 CNOT3 MYO10 ARHGEF2 SPA17 SLC34A1 MRPL3 RP11-1259L22.2 AC021876.4 ROBO4 PTGS1 NXF3 CLK2 AZU1 SLC17A7 MTATP6P1
APOC2 PMS2P10 NEIL3 PABPC4 GPATCH4 AMMECR1 AC255361.1 ADCY8 RP11-496H15.2 NBPF22P POM121 RP5-1052I5.2 MCTP2 PPP2R2A HUWE1 RP11-486B10.4 SPDYE6 TRPM8 ZNF280A FIBCD1 AMY1C COL9A2 RPL27A CDKN2A NDFIP2
SNRPD1 PRTN3 CDC20P1 ADGRG3 CES2 UBAP2 RP11-802O23.4 RP11-274B21.2 ERGIC2 KMT2D KCTD13 PRR16 NOP14 BCL2L12 KLHL38 BX842568.2 FBXL13 PMS2P3 LYAR UCHL5 AC004057.1 TMCO1 CTA-246H3.11 SPDYE16 FBXO46
HDGF FOXE1 PRSS57 KCNV2 RPL37A PRCC AC009065.1 ERG WIZ DOCK5 OR7E94P UBE2V1 ITGA5 LSM12 RARG DEFA1 SNRPA ATXN2L P3H1 SH3RF1 SRM SLC43A3 CDK15 RP11-421N8.1 U2SURP
FBRSL1 UBAP2L RP11-96J15.1 ADGB CHERP FAM91A3P HNRNPA1P68 HOXA1 RP11-384K6.6 RP11-354B3.1 ZFP69 FXYD6P2 GREM2 BRD4 KMT2B OR7E128P TEX30 RP3-393E18.1 ALX4 OTUD4 JSRP1 MT-ND2 RP11-317B3.2 ATXN7L2
